# protein unfolding

Organism: Dictyostelium discoideum
Source: Gene Ontology annotations
Aspect: biological process
Evidence codes: IBA biological aspect of ancestor

The process of assisting in the disassembly of non-covalent linkages in a protein or protein aggregate, often where the proteins are in a non-functional or denatured state.

Genes annotated directly (2):
- pex1 (peroxin 1): involved in, IBA
- pex6 (AAA ATPase domain-containing protein): involved in, IBA

Identifier: GO:0043335
Parent terms: is a cellular process
